GO term: ATP hydrolysis activity
Species: Mus musculus
Database: Gene Ontology annotations
Description: Catalysis of the reaction: ATP + H2O = ADP + H+ phosphate. ATP hydrolysis is used in some reactions as an energy source, for example to catalyze a reaction or drive transport against a concentration gradient.
Identifier: GO:0016887
Synonyms: adenosine 5'-triphosphatase activity; adenosine triphosphatase activity; adenosinetriphosphatase activity; ATP hydrolase activity; ATP phosphohydrolase activity
Parent terms: is a ribonucleoside triphosphate phosphatase activity; part of ATP-dependent activity
Aspect: molecular function
Evidence codes: EXP inferred from experiment; IBA biological aspect of ancestor; IDA direct assay; IEA electronic annotation; IMP mutant phenotype; ISA sequence alignment; ISO sequence orthology; ISS sequence or structural similarity; NAS non-traceable author statement; TAS traceable author statement

Genes annotated directly (75):
- Abcb10 (ATP-binding cassette, sub-family B member 10): enables, IDA PMID:33253225; IEA; ISO
- Abcb1a (ATP-binding cassette, sub-family B member 1A): enables, IDA PMID:11741934; IEA
- Abcg5 (ATP binding cassette subfamily G member 5): contributes to, IEA; ISO | enables, IEA
- Abcg8 (ATP binding cassette subfamily G member 8): contributes to, ISO | enables, IEA
- Afg2b (AFG2 AAA ATPase homolog B): enables, IEA; ISS; IBA
- Alpl (alkaline phosphatase, liver/bone/kidney): enables, EXP PMID:19874193; IEA
- Atad1 (ATPase family, AAA domain containing 1): enables, IDA PMID:21496646; IEA
- Atf7ip (activating transcription factor 7 interacting protein): enables, IDA PMID:10777215
- Atp5f1a (ATP synthase F1 subunit alpha): contributes to, ISO; IEA
- Atp5f1b (ATP synthase F1 subunit beta): contributes to, ISO | enables, ISO
- Atp5po (ATP synthase peripheral stalk subunit OSCP): contributes to, ISO; IEA
- Atp6v0a2 (ATPase, H+ transporting, lysosomal V0 subunit A2): contributes to, ISO (part of proton transmembrane transporter activity; part of insulin receptor recycling) PMID:12163484
- Atp6v0b (ATPase, H+ transporting, lysosomal V0 subunit B): contributes to, ISO (part of proton transmembrane transporter activity; part of insulin receptor recycling) PMID:12163484
- Atp6v0c (ATPase, H+ transporting, lysosomal V0 subunit C): contributes to, ISO (part of proton transmembrane transporter activity; part of insulin receptor recycling) PMID:12163484
- Atp6v0d1 (ATPase, H+ transporting, lysosomal V0 subunit D1): contributes to, ISO (part of proton transmembrane transporter activity; part of insulin receptor recycling) PMID:12163484
- Atp6v0e (ATPase, H+ transporting, lysosomal V0 subunit E): contributes to, ISO (part of proton transmembrane transporter activity; part of insulin receptor recycling) PMID:12163484
- Atp6v1a (ATPase, H+ transporting, lysosomal V1 subunit A): contributes to, ISO (part of proton transmembrane transporter activity; part of insulin receptor recycling) PMID:12163484 | enables, IEA
- Atp6v1c1 (ATPase, H+ transporting, lysosomal V1 subunit C1): contributes to, ISO (part of proton transmembrane transporter activity; part of insulin receptor recycling) PMID:12163484
- Atp6v1d (ATPase, H+ transporting, lysosomal V1 subunit D): contributes to, ISO (part of proton transmembrane transporter activity; part of insulin receptor recycling) PMID:12163484
- Atp6v1f (ATPase, H+ transporting, lysosomal V1 subunit F): contributes to, ISO (part of proton transmembrane transporter activity; part of insulin receptor recycling) PMID:12163484
- Atp6v1g1 (ATPase, H+ transporting, lysosomal V1 subunit G1): contributes to, ISO (part of proton transmembrane transporter activity; part of insulin receptor recycling) PMID:12163484
- Atp6v1h (ATPase, H+ transporting, lysosomal V1 subunit H): contributes to, ISO (part of proton transmembrane transporter activity; part of insulin receptor recycling) PMID:12163484
- Bcs1l (BCS1 homolog, ubiquinol-cytochrome c reductase complex chaperone): enables, IDA PMID:32042153; IEA; ISS
- Blm (Bloom syndrome, RecQ like helicase): enables, EXP PMID:9655940; IEA; ISO
- Carns1 (carnosine synthase 1): enables, IDA PMID:20097752; IEA; ISO; IBA
- Chd1 (chromodomain helicase DNA binding protein 1): enables, ISS; IBA; IEA
- Chd2 (chromodomain helicase DNA binding protein 2): enables, EXP PMID:22569126; ISS; IBA; IEA
- Chd3 (chromodomain helicase DNA binding protein 3): enables, IBA; IEA; ISO
- Chd5 (chromodomain helicase DNA binding protein 5): enables, ISS; IBA; IEA
- Chd8 (chromodomain helicase DNA binding protein 8): enables, IBA; IEA; ISO
- Clpx (caseinolytic mitochondrial matrix peptidase chaperone subunit): enables, IDA PMID:10347188; IEA; IBA; ISO
- Ddx25 (DEAD box helicase 25): enables, ISO; IEA
- Ddx3x (DEAD box helicase 3, X-linked): enables, ISS; IEA; ISO; ISS PMID:28819115
- Ddx4 (DEAD box helicase 4): enables, IMP PMID:28633017; IEA
- Dhx30 (DExH-box helicase 30): enables, EXP PMID:25219788; IEA; ISO
- Dqx1 (DEAQ RNA-dependent ATPase): enables, ISA PMID:11353393
- Entpd1 (ectonucleoside triphosphate diphosphohydrolase 1): enables, ISS; ISO; IEA
- Entpd2 (ectonucleoside triphosphate diphosphohydrolase 2): enables, EXP PMID:18404504; EXP PMID:9624117; ISO; IEA
- Entpd3 (ectonucleoside triphosphate diphosphohydrolase 3): enables, EXP PMID:15130768; ISO
- Entpd7 (ectonucleoside triphosphate diphosphohydrolase 7): enables, EXP PMID:23241884; IEA
- Entpd8 (ectonucleoside triphosphate diphosphohydrolase 8): enables, EXP PMID:15122917; ISO; IEA
- Ercc3 (excision repair cross-complementing rodent repair deficiency, complementation group 3): enables, IMP PMID:23562818; ISS; IEA; ISO
- Fignl1 (fidgetin-like 1): enables, IDA PMID:39636933; IEA; IBA; ISO
- Fignl2 (fidgetin-like 2): enables, IEA; ISS; IBA
- Hells (helicase, lymphoid specific): enables, EXP PMID:22946062; IEA
- Hsp90b1 (heat shock protein 90, beta (Grp94), member 1): enables, EXP PMID:20865800; IEA; IBA
- Hspa8 (heat shock protein family A (Hsp70) member 8): enables, IDA PMID:12588994; IEA; ISO; ISS; 1 more
- Ighmbp2 (immunoglobulin mu DNA binding protein 2): enables, IDA PMID:22965130; ISS; IEA; ISO
- Katna1 (katanin p60 (ATPase-containing) subunit A1): enables, IDA PMID:10445032; IEA; IBA
- Kif14 (kinesin family member 14): enables, IDA PMID:24949858; IBA
- Kif1b (kinesin family member 1B): enables, IBA; ISO
- Kif5c (kinesin family member 5C): enables, ISS; IBA; IEA
- Lonp1 (lon peptidase 1, mitochondrial): enables, IDA PMID:12657466; IEA
- Macf1 (microtubule-actin crosslinking factor 1): enables, IDA PMID:18854161
- Mcm4 (minichromosome maintenance complex component 4): enables, EXP PMID:10567526; EXP PMID:12207017; IEA; ISO
- Mcm6 (minichromosome maintenance complex component 6): enables, EXP PMID:10567526; IEA; ISO
- Mcm7 (minichromosome maintenance complex component 7): enables, EXP PMID:12207017; IEA; ISO
- Msh2 (mutS homolog 2): enables, IMP PMID:14568978
- Myo19 (myosin XIX): enables, IDA PMID:24825904; IEA; ISO
- Myo9b (myosin IXb): enables, IBA; ISO
- Nlrp3 (NLR family, pyrin domain containing 3): enables, IDA PMID:34861190; IEA; ISO
- Nsf (N-ethylmaleimide sensitive fusion protein): enables, IMP PMID:12832401; IEA; IBA; ISO
- Polq (polymerase (DNA directed), theta): enables, EXP PMID:29058711; IEA; ISO
- Rad54l2 (RAD54 like 2 (S. cerevisiae)): enables, IDA PMID:12058073; IEA
- Rnf213 (ring finger protein 213): enables, EXP PMID:32573437; IEA; ISS; ISO
- Smarca4 (SWI/SNF related, matrix associated, actin dependent regulator of chromatin, subfamily a, member 4): enables, TAS PMID:11163203; IMP PMID:22513373; ISS; IEA; 1 more
- Smchd1 (SMC hinge domain containing 1): enables, IDA PMID:26391951; IDA PMID:27059856; IEA; ISO
- Smpdl3a (sphingomyelin phosphodiesterase, acid-like 3A): enables, EXP PMID:26792860; IEA; ISO
- Srcap (Snf2-related CREBBP activator protein): enables, IBA; ISO
- Tdrd9 (tudor domain containing 9): enables, IMP PMID:28633017; IEA
- Vcp (valosin containing protein): enables, IDA PMID:12847084; IEA; ISS; IBA; 1 more
- Vps4b (vacuolar protein sorting 4B): enables, IEA; IBA; ISO; ISO PMID:11563910
- Vwa8 (von Willebrand factor A domain containing 8): enables, IDA PMID:28414126; IEA
- Wrn (Werner syndrome RecQ like helicase): enables, EXP PMID:17229737; IEA; ISO
- Ythdc2 (YTH domain containing 2): enables, EXP PMID:29360036; IEA; ISO

Genes annotated directly: enables, ISS; IEA; ISO (63):
Ddx50, Rhot1, Smarcad1, Ddx42, Smarca2, Chd1l, Ddx39b, Smarcal1, Ruvbl2, Ddx49, Ifih1, Dhx58, Rad54l, Xrcc5, Chd9, Snrnp200, Myo1e, Setx, Recql5, Ddx17, Twnk, Mcm8, Eif4a3, Helq, Ddx1,
Rhot2, Morc2b, Ruvbl1, Rigi, Brip1, Morc2a, Ddx20, Mcm3, Dhx36, Ercc2, Dhx15, Ttf2, Mcm9, Xrcc6, Ntpcr, Myo3a, Ddx41, Rhobtb3, Mcm2, G3bp1, Dhx34, Actb, Recql, Zranb3, Rad54b,
Smarca5, Ddx11, Ascc3, Ddx21, Fbh1, Supv3l1, Hltf, Ercc6, Ddx55, Smarca1, Upf1, Dna2, Nlrp10

Genes annotated directly: enables, IEA (135):
- Orc1 (origin recognition complex, subunit 1)
- Atp2a2 (ATPase, Ca++ transporting, cardiac muscle, slow twitch 2)
- Ddx52 (DExD box helicase 52)
- Atp1a4 (ATPase, Na+/K+ transporting, alpha 4 polypeptide)
- Abcc8 (ATP-binding cassette, sub-family C member 8)
- Atp8b3 (ATPase, class I, type 8B, member 3)
- Abcc9 (ATP-binding cassette, sub-family C member 9)
- Rfc1 (replication factor C (activator 1) 1)
- Drc11 (dynein regulatory complex subunit 11)
- Btaf1 (B-TFIID TATA-box binding protein associated factor 1)
- Ddx47 (DEAD box helicase 47)
- Abcb1b (ATP-binding cassette, sub-family B member 1B)
- Ddx3y (DEAD box helicase 3, Y-linked)
- Abcg1 (ATP binding cassette subfamily G member 1)
- Atp1a3 (ATPase, Na+/K+ transporting, alpha 3 polypeptide)
- Smc3 (structural maintenance of chromosomes 3)
- Mlh3 (mutL homolog 3)
- Atp13a2 (ATPase type 13A2)
- Cct8l1 (chaperonin containing TCP1 subunit 8-like 1)
- Abca16 (ATP-binding cassette, sub-family A member 16)
- Abcc5 (ATP-binding cassette, sub-family C member 5)
- Dhx32 (DEAH-box helicase 32 (putative))
- Psmc3 (proteasome (prosome, macropain) 26S subunit, ATPase 3)
- Mlh1 (mutL homolog 1)
- Abcc10 (ATP-binding cassette, sub-family C member 10)
- Atp8b4 (ATPase, class I, type 8B, member 4)
- Dhx40 (DEAH-box helicase 40)
- Trip13 (thyroid hormone receptor interactor 13)
- Abcf2 (ATP-binding cassette, sub-family F member 2)
- Atp9a (ATPase, class II, type 9A)
- Psmc4 (proteasome (prosome, macropain) 26S subunit, ATPase, 4)
- Abcb4 (ATP-binding cassette, sub-family B member 4)
- Abcc2 (ATP-binding cassette, sub-family C member 2)
- Psmc2 (proteasome (prosome, macropain) 26S subunit, ATPase 2)
- Dhx33 (DEAH-box helicase 33)
- Dhx57 (DExH-box helicase 57)
- Rfc2 (replication factor C (activator 1) 2)
- Atp8b2 (ATPase, class I, type 8B, member 2)
- Abca8b (ATP-binding cassette, sub-family A member 8b)
- Abcb7 (ATP-binding cassette, sub-family B member 7)
- Atp7b (ATPase, copper transporting, beta polypeptide)
- Psmc6 (proteasome (prosome, macropain) 26S subunit, ATPase, 6)
- Atp12a (ATPase, H+/K+ transporting, nongastric, alpha polypeptide)
- Atp8a1 (ATPase phospholipid transporting 8A1)
- Atp10a (ATPase, class V, type 10A)
- Pms1 (PMS1 homolog 1, mismatch repair system component)
- Lonp2 (lon peptidase 2, peroxisomal)
- Chtf18 (CTF18, chromosome transmission fidelity factor 18)
- Abca15 (ATP-binding cassette, sub-family A member 15)
- Hyou1 (hypoxia up-regulated 1)
- Atp13a1 (ATPase type 13A1)
- Abca17 (ATP-binding cassette, sub-family A member 17)
- Atp13a5 (ATPase type 13A5)
- Recql4 (RecQ protein-like 4)
- Abca14 (ATP-binding cassette, sub-family A member 14)
- Ddx27 (DEAD box helicase 27)
- Abca8a (ATP-binding cassette, sub-family A member 8a)
- Ddx56 (DEAD box helicase 56)
- Abcb9 (ATP-binding cassette, sub-family B member 9)
- Ddx5 (DEAD box helicase 5)
- Rfc4 (replication factor C (activator 1) 4)
- Rfc5 (replication factor C (activator 1) 5)
- Pfn2 (profilin 2)
- Ddx54 (DEAD box helicase 54)
- Abca5 (ATP-binding cassette, sub-family A member 5)
- Atp2a3 (ATPase, Ca++ transporting, ubiquitous)
- Smc1a (structural maintenance of chromosomes 1A)
- Tdrd12 (tudor domain containing 12)
- Abcb5 (ATP-binding cassette, sub-family B member 5)
- Atp8b5 (ATPase, class I, type 8B, member 5)
- Smc2 (structural maintenance of chromosomes 2)
- Atp13a4 (ATPase type 13A4)
- Atp2b2 (ATPase, Ca++ transporting, plasma membrane 2)
- Atp4a (ATPase, H+/K+ exchanging, gastric, alpha polypeptide)
- Atp11c (ATPase, class VI, type 11C)
- Atp11b (ATPase, class VI, type 11B)
- Atp13a3 (ATPase type 13A3)
- Atp8b1 (ATPase, class I, type 8B, member 1)
- Hsph1 (heat shock 105kDa/110kDa protein 1)
- Abcg2 (ATP binding cassette subfamily G member 2 (Junior blood group))
- Ddx46 (DEAD box helicase 46)
- Atp2c1 (ATPase, Ca++-sequestering)
- Abcc1 (ATP-binding cassette, sub-family C member 1)
- Abca12 (ATP-binding cassette, sub-family A member 12)
- Ddx18 (DEAD box helicase 18)
- Tor2a (torsin family 2, member A)
- Smc4 (structural maintenance of chromosomes 4)
- Tap2 (transporter 2, ATP-binding cassette, sub-family B (MDR/TAP))
- Abca7 (ATP-binding cassette, sub-family A member 7)
- Morc3 (microrchidia 3)
- Abca2 (ATP-binding cassette, sub-family A member 2)
- Atp11a (ATPase, class VI, type 11A)
- Abcb8 (ATP-binding cassette, sub-family B member 8)
- Abca6 (ATP-binding cassette, sub-family A member 6)
- Dhx29 (DExH-box helicase 29)
- Atp10b (ATPase, class V, type 10B)
- Ddx28 (DEAD box helicase 28)
- Atp2b3 (ATPase, Ca++ transporting, plasma membrane 3)
- Abcc12 (ATP-binding cassette, sub-family C member 12)
- Abcc3 (ATP-binding cassette, sub-family C member 3)
- Smc6 (structural maintenance of chromosomes 6)
- Abcf1 (ATP-binding cassette, sub-family F member 1)
- Abcf3 (ATP-binding cassette, sub-family F member 3)
- Psmc1 (protease (prosome, macropain) 26S subunit, ATPase 1)
- Abcb11 (ATP-binding cassette, sub-family B member 11)
- Ddx51 (DEAD box helicase 51)
- Atp7a (ATPase, copper transporting, alpha polypeptide)
- D1Pas1 (DNA segment, Chr 1, Pasteur Institute 1)
- Ddx24 (DEAD box helicase 24)
- Drc11l (dynein regulatory complex subunit 11 like)
- Ak6 (adenylate kinase 6)
- Ddx59 (DEAD box helicase 59)
- Hspa4l (heat shock protein 4 like)
- Nav3 (neuron navigator 3)
- Abca1 (ATP-binding cassette, sub-family A member 1)
- Atp2b4 (ATPase, Ca++ transporting, plasma membrane 4)
- Smc1b (structural maintenance of chromosomes 1B)
- Abcg3 (ATP binding cassette subfamily G member 3)
- Tor4a (torsin family 4, member A)
- Eif4a1 (eukaryotic translation initiation factor 4A1)
- Ddx10 (DEAD box helicase 10)
- Riok1 (RIO kinase 1)
- Atp8a2 (ATPase, aminophospholipid transporter-like, class I, type 8A, member 2)
- Abcd4 (ATP-binding cassette, sub-family D member 4)
- Atp2c2 (ATPase, Ca++ transporting, type 2C, member 2)
- Abcc4 (ATP-binding cassette, sub-family C member 4)
- Atp9b (ATPase, class II, type 9B)
- Atrx (ATRX, chromatin remodeler)
- Atad5 (ATPase family, AAA domain containing 5)
- Morc4 (microrchidia 4)
- Hspa4 (heat shock protein family A (Hsp70) member 4)
- Abca9 (ATP-binding cassette, sub-family A member 9)
- Cdc6 (cell division cycle 6)
- Abca13 (ATP-binding cassette, sub-family A member 13)
- Atp2a1 (ATPase, Ca++ transporting, cardiac muscle, fast twitch 1)

Genes annotated directly: enables, ISS; IEA (7):
Ddx19a, Ddx31, Ddx6, Dhx8, Helz, Hfm1, Mcm5

Genes annotated directly: enables, IEA; ISS; ISO (19):
Atp2b1, Tor3a, Tor1a, Abca3, Atad3a, Shoc1, Abcd1, Wrnip1, Pms2, Rad50, Afg3l2, Abcd3, Yme1l1, Abce1, Cct5, Cftr, Cct4, Abca4, Tor1b

Genes annotated directly: enables, ISS (5):
- Acta1 (actin alpha 1, skeletal muscle)
- Acta2 (actin alpha 2, smooth muscle, aorta)
- Actc1 (actin, alpha, cardiac muscle 1)
- Actg1 (actin, gamma, cytoplasmic 1)
- Actg2 (actin, gamma 2, smooth muscle, enteric)

Genes annotated directly: enables, IEA; ISS (9):
Afg3l1, Cct2, Cct3, Cct6a, Cct6b, Cct7, Cct8, Spg7, Tcp1

Genes annotated directly: enables, IEA; ISO (19):
- Eif4a2 (eukaryotic translation initiation factor 4A2)
- Myh3 (myosin, heavy polypeptide 3, skeletal muscle, embryonic)
- Abcg4 (ATP binding cassette subfamily G member 4)
- Abcb6 (ATP-binding cassette, sub-family B member 6)
- Tap1 (transporter 1, ATP-binding cassette, sub-family B (MDR/TAP))
- Fancm (Fanconi anemia, complementation group M)
- Ddx39a (DEAD box helicase 39a)
- Psmc5 (protease (prosome, macropain) 26S subunit, ATPase 5)
- Pif1 (PIF1 5'-to-3' DNA helicase)
- Ercc6l (excision repair cross-complementing rodent repair deficiency complementation group 6 like)
- Abcc6 (ATP-binding cassette, sub-family C member 6)
- Abcd2 (ATP-binding cassette, sub-family D member 2)
- Atp1a2 (ATPase, Na+/K+ transporting, alpha 2 polypeptide)
- Helb (helicase (DNA) B)
- Rtel1 (regulator of telomere elongation helicase 1)
- Atp1a1 (ATPase, Na+/K+ transporting, alpha 1 polypeptide)
- Aqr (aquarius)
- Mtrex (Mtr4 exosome RNA helicase)
- Myh8 (myosin, heavy polypeptide 8, skeletal muscle, perinatal)

Genes annotated directly: enables, ISS; ISO (8):
Helz2, Mov10, Myo5a, Nav2, Rad51, Skic2, Swsap1, Zgrf1

Genes annotated directly: enables, ISO (11):
- Myh7 (myosin, heavy polypeptide 7, cardiac muscle, beta)
- Slfn9 (schlafen 9)
- Nlrp1a (NLR family, pyrin domain containing 1A)
- Eif4a3l1 (eukaryotic translation initiation factor 4A3 like 1)
- Dhx37 (DEAH-box helicase 37)
- Nlrp1b (NLR family, pyrin domain containing 1B)
- Ide (insulin degrading enzyme)
- Ddx19b (DEAD box helicase 19b)
- Myo5b (myosin VB)
- Slfn8 (schlafen 8)
- Eif4a3l2 (eukaryotic translation initiation factor 4A3 like 2)

Genes annotated directly: enables, IBA (33):
Kif3c, Kif1c, Kif12, Kif20a, Kif18a, Kif3b, Kif5b, Kif17, Kif18b, Kif7, Kifc1, Kif13b, Kif13a, Kif23, Kif15, Kif21a, Kif27, Kif6, Kif2a, Kif3a, Kif21b, Kif2b, Kif9, Kifc2, Kif5a,
Kif28, Kif22, Kifc5b, Kif16b, Kif1a, Kif19b, Kif19a, Kif2c

Genes annotated directly: contributes to, ISO (5):
- Atp5f1c (ATP synthase F1 subunit gamma)
- Atp5f1d (ATP synthase F1 subunit delta)
- Atp5f1e (ATP synthase F1 subunit epsilon)
- Atp5pb (ATP synthase peripheral stalk-membrane subunit b)
- Atp5pf (ATP synthase peripheral stalk subunit F6)

Genes annotated directly: enables, ISS; IBA; IEA; ISO (7):
Ino80, Kif20b, Chd6, Dhx9, 2310057M21Rik, Chd4, Chd7

Genes annotated directly: enables, IEA; ISS; IBA; ISO (9):
- Pex6 (peroxisomal biogenesis factor 6)
- Afg2a (AFG2 AAA ATPase homolog A)
- Hsp90aa1 (heat shock protein 90, alpha (cytosolic), class A member 1)
- Vps4a (vacuolar protein sorting 4A)
- Hspa5 (heat shock protein family A (Hsp70) member 5)
- Clpb (ClpB caseinolytic peptidase B)
- Get3 (guided entry of tail-anchored proteins factor 3, ATPase)
- Hspa9 (heat shock protein family A (Hsp70) member 9)
- Pex1 (peroxisomal biogenesis factor 1)

Genes annotated directly: enables, IEA; IBA; ISO (6):
- Hspa1a (heat shock protein family A (Hsp70) member 1A)
- Hspa13 (heat shock protein family A (Hsp70) member 13)
- Ola1 (Obg-like ATPase 1)
- Hspa1b (heat shock protein family A (Hsp70) member 1B)
- Trap1 (TNF receptor-associated protein 1)
- Atad2 (ATPase family, AAA domain containing 2)

Genes annotated directly: enables, IEA; IBA (12):
- Nvl (nuclear VCP-like)
- Spast (spastin)
- Hsp90ab1 (heat shock protein 90 alpha (cytosolic), class B member 1)
- Afg1l (AFG1 like ATPase)
- Katnal1 (katanin p60 subunit A-like 1)
- Hspa14 (HSPA14, heat shock protein family A (Hsp70) member 14)
- Hspa2 (heat shock protein family A (Hsp70) member 2)
- Mdn1 (midasin AAA ATPase 1)
- Hspa1l (heat shock protein 1-like)
- Katnal2 (katanin p60 subunit A-like 2)
- Atad2b (ATPase family, AAA domain containing 2B)
- Fign (fidgetin)

Shown not to apply (2):
- Clu (clusterin): enables, ISS
- Kif26a (kinesin family member 26A): enables, IDA PMID:19914172

Complexes and other annotated entities (49):
- Brain-specific SWI/SNF ATP-dependent chromatin remodeling complex, ARID1A-SMARCA2 variant: enables, NAS PMID:10078207
- Brain-specific SWI/SNF ATP-dependent chromatin remodeling complex, ARID1A-SMARCA4 variant: enables, NAS PMID:10078207
- Brain-specific SWI/SNF ATP-dependent chromatin remodeling complex, ARID1B-SMARCA2 variant: enables, NAS PMID:10078207
- Brain-specific SWI/SNF ATP-dependent chromatin remodeling complex, ARID1B-SMARCA4 variant: enables, NAS PMID:10078207
- BRCA1-C complex: enables, NAS PMID:29709199
- CMG helicase complex: enables, NAS PMID:22474384
- Condensin I complex: enables, NAS PMID:17268547
- Condensin II complex: enables, NAS PMID:17268547
- Embryonic stem cell-specific SWI/SNF ATP-dependent chromatin remodeling complex: enables, NAS PMID:11078522
- GBAF (SWI/SNF) ATP-dependent chromatin remodeling complex, ACTL6A-BICRA-SMARCA2 variant: enables, NAS PMID:29374058
- GBAF (SWI/SNF) ATP-dependent chromatin remodeling complex, ACTL6A-BICRA-SMARCA4 variant: enables, NAS PMID:29374058
- GBAF (SWI/SNF) ATP-dependent chromatin remodeling complex, ACTL6A-BICRAL-SMARCA2 variant: enables, NAS PMID:29374058
- GBAF (SWI/SNF) ATP-dependent chromatin remodeling complex, ACTL6A-BICRAL-SMARCA4 variant: enables, NAS PMID:29374058
- GBAF (SWI/SNF) ATP-dependent chromatin remodeling complex, ACTL6B-BICRA-SMARCA2 variant: enables, NAS PMID:29374058
- GBAF (SWI/SNF) ATP-dependent chromatin remodeling complex, ACTL6B-BICRA-SMARCA4 variant: enables, NAS PMID:29374058
- GBAF (SWI/SNF) ATP-dependent chromatin remodeling complex, ACTL6B-BICRAL-SMARCA2 variant: enables, NAS PMID:29374058
- GBAF (SWI/SNF) ATP-dependent chromatin remodeling complex, ACTL6B-BICRAL-SMARCA4 variant: enables, NAS PMID:29374058
- MRN double-strand break repair complex: enables, NAS PMID:31147924
- Muscle cell-specific SWI/SNF ATP-dependent chromatin remodeling complex, ACTL6A-ARID1A-SMARCA2 variant: enables, NAS PMID:10078207
- Muscle cell-specific SWI/SNF ATP-dependent chromatin remodeling complex, ACTL6A-ARID1A-SMARCA4 variant: enables, NAS PMID:10078207
- Muscle cell-specific SWI/SNF ATP-dependent chromatin remodeling complex, ACTL6A-ARID1B-SMARCA2 variant: enables, NAS PMID:10078207
- Muscle cell-specific SWI/SNF ATP-dependent chromatin remodeling complex, ACTL6A-ARID1B-SMARCA4 variant: enables, NAS PMID:10078207
- Muscle cell-specific SWI/SNF ATP-dependent chromatin remodeling complex, ACTL6B-ARID1A-SMARCA2 variant: enables, NAS PMID:10078207
- Muscle cell-specific SWI/SNF ATP-dependent chromatin remodeling complex, ACTL6B-ARID1A-SMARCA4 variant: enables, NAS PMID:10078207
- Muscle cell-specific SWI/SNF ATP-dependent chromatin remodeling complex, ACTL6B-ARID1B-SMARCA2 variant: enables, NAS PMID:10078207
- Muscle cell-specific SWI/SNF ATP-dependent chromatin remodeling complex, ACTL6B-ARID1B-SMARCA4 variant: enables, NAS PMID:10078207
- Neural progenitor-specific SWI/SNF ATP-dependent chromatin remodeling complex, ARID1A-SMARCA2 variant: enables, NAS PMID:10078207
- Neural progenitor-specific SWI/SNF ATP-dependent chromatin remodeling complex, ARID1A-SMARCA4 variant: enables, NAS PMID:10078207
- Neural progenitor-specific SWI/SNF ATP-dependent chromatin remodeling complex, ARID1B-SMARCA2 variant: enables, NAS PMID:10078207
- Neural progenitor-specific SWI/SNF ATP-dependent chromatin remodeling complex, ARID1B-SMARCA4 variant: enables, NAS PMID:10078207
- Neuron-specific SWI/SNF ATP-dependent chromatin remodeling complex, ARID1A-SMARCA2 variant: enables, NAS PMID:10078207
- Neuron-specific SWI/SNF ATP-dependent chromatin remodeling complex, ARID1A-SMARCA4 variant: enables, NAS PMID:10078207
- Neuron-specific SWI/SNF ATP-dependent chromatin remodeling complex, ARID1B-SMARCA2 variant: enables, NAS PMID:10078207
- Neuron-specific SWI/SNF ATP-dependent chromatin remodeling complex, ARID1B-SMARCA4 variant: enables, NAS PMID:10078207
- NuA4 histone acetyltransferase complex: enables, NAS PMID:14966270
- Nuclear origin recognition complex: enables, NAS PMID:32808929
- Polybromo-associated SWI/SNF ATP-dependent chromatin remodeling complex, ACTL6A variant: enables, NAS PMID:11078522
- Polybromo-associated SWI/SNF ATP-dependent chromatin remodeling complex, ACTL6B variant: enables, NAS PMID:11078522
- SWI/SNF ATP-dependent chromatin remodeling complex, ACTL6A-ARID1A-SMARCA2 variant: enables, NAS PMID:10078207
- SWI/SNF ATP-dependent chromatin remodeling complex, ACTL6A-ARID1A-SMARCA4 variant: enables, NAS PMID:10078207
- SWI/SNF ATP-dependent chromatin remodeling complex, ACTL6A-ARID1B-SMARCA2 variant: enables, NAS PMID:10078207
- SWI/SNF ATP-dependent chromatin remodeling complex, ACTL6A-ARID1B-SMARCA4 variant: enables, NAS PMID:10078207
- SWI/SNF ATP-dependent chromatin remodeling complex, ACTL6B-ARID1A-SMARCA2 variant: enables, NAS PMID:10078207
- SWI/SNF ATP-dependent chromatin remodeling complex, ACTL6B-ARID1A-SMARCA4 variant: enables, NAS PMID:10078207
- SWI/SNF ATP-dependent chromatin remodeling complex, ACTL6B-ARID1B-SMARCA2 variant: enables, NAS PMID:10078207
- SWI/SNF ATP-dependent chromatin remodeling complex, ACTL6B-ARID1B-SMARCA4 variant: enables, NAS PMID:10078207
- Vcp-Nsfl1c AAA ATPase complex: enables, NAS PMID:14988733
- VPS4A/B complex: enables, NAS PMID:16601096
- WICH chromatin remodelling complex: enables, IDA PMID:11980720
